Organism: Drosophila melanogaster
Source: Alliance of Genome Resources disease annotations
Evidence codes: IEA electronic annotation

Associated genes (2):
- H15 (H15): implicated via orthology, IEA based on TBX20 (Hsa)
- mid (midline): implicated via orthology, IEA based on TBX20 (Hsa)

Disease: atrial heart septal defect 4
An atrial heart septal defect type 4 that has material basis in mutation in the TBX20 gene.
Identifier: DOID:0110109
Synonyms: ASD4; atrial septal defect 4; TBX20-related condition; TBX20-RELATED DISORDER
Parent terms: is a atrial heart septal defect; is a genetic disease
